gall bladder
Danio rerio, ZFIN single-gene phenotypes, by affected structure or process

The compound organ that stores bile.

Identifier: ZFA:0000208
Parent terms: is a compound organ; part of liver and biliary system; part of digestive system; part of pleuroperitoneal region
Aspect: zebrafish anatomy

Genes whose perturbation gives this phenotype (30):
- ambra1a (autophagy and beclin 1 regulator 1a): (determination of left/right symmetry disrupted) WT + CRISPR6-ambra1a + CRISPR7-ambra1a + CRISPR8-ambra1a + CRISPR9-ambra1a ZDB-PUB-221018-56; (displaced to whole organism right side) WT + CRISPR6-ambra1a + CRISPR7-ambra1a + CRISPR8-ambra1a + CRISPR9-ambra1a ZDB-PUB-221018-56
- nf2b (NF2, moesin-ezrin-radixin like (MERLIN) tumor suppressor b): (quality) nf2b<hi3332Tg> ZDB-PUB-060503-2; (dilated) nf2b<hi3332Tg> ZDB-PUB-050711-9
- cnr1 (cannabinoid receptor 1): (lipase activity absent) cnr1<zf679/zf679> (TU) ZDB-PUB-160218-3
- stk3 (serine/threonine kinase 3 (STE20 homolog, yeast)): (morphology) stk3<mw96/mw96> ZDB-PUB-200524-5
- efnb1 (ephrin B1): (decreased size) efnb1<nim26/nim26> ZDB-PUB-191121-3
- prickle1a (prickle homolog 1a): (mislocalised laterally) WT + MO4-prickle1a ZDB-PUB-110119-7; (left side of whole organism) WT + MO4-prickle1a ZDB-PUB-110119-7
- mtm1 (myotubularin 1): (bile decreased amount) mtm1<zf711/zf711> ZDB-PUB-230726-37
- man1a2 (mannosidase, alpha, class 1A, member 2): (phospholipid decreased amount) WT + MO2-man1a2 ZDB-PUB-201120-132; (phospholipid decreased amount) WT + MO1-man1a2 ZDB-PUB-201120-132
- vangl2 (VANGL planar cell polarity protein 2): (mislocalised laterally) WT + MO2-vangl2 ZDB-PUB-110119-7; (left side of whole organism) WT + MO2-vangl2 ZDB-PUB-110119-7
- angptl3 (angiopoietin like 3): (lipid droplet decreased amount) WT + MO1-angptl3 ZDB-PUB-140513-244
- epb41b (erythrocyte membrane protein band 4.1b): (increased size) epb41b<tm303c/tm303c> (AB) ZDB-PUB-021029-1
- furinb (furin, paired basic amino acid cleaving enzyme b): (bile acid secretion decreased occurrence) furinb<s741/s741>; s939Tg/s939Tg ZDB-PUB-220827-35
- pkd1l1 (polycystin 1 like 1, transient receptor potential channel interacting): (determination of left/right symmetry decreased process quality) pkd1l1<hsc117/hsc117> (AB) ZDB-PUB-230907-67
- sav1 (salvador family WW domain containing protein 1): (morphology) sav1<mw95/mw95> ZDB-PUB-200524-5; (absent) sav1<mw95/mw95> ZDB-PUB-200524-5; (increased amount) sav1<mw95/mw95>; mw75Tg ZDB-PUB-200524-5; 3 more
- abf: (quality) abf<rw715> ZDB-PUB-060503-2
- sox9b (SRY-box transcription factor 9b): (decreased size) sox9b<fh313/fh313> ZDB-PUB-120430-10; (decreased size) sox9b<fh313/fh313>; s942Tg ZDB-PUB-120702-40
- efnb2a (ephrin B2a): (morphology) efnb2a<hu3393/hu3393> ZDB-PUB-191121-3; (increased size) efnb2a<hu3393/hu3393> ZDB-PUB-191121-3
- cnr2 (cannabinoid receptor 2): (lipase activity absent) cnr2<zf680/zf680> (TU) ZDB-PUB-160218-3
- utp4 (UTP4 small subunit processome component): (lipid storage disrupted) WT + MO2-utp4 ZDB-PUB-131119-44; (lipid storage disrupted) TU + MO2-utp4 ZDB-PUB-131119-44; (lipid storage disrupted) WT + MO1-utp4 ZDB-PUB-131119-44
- jag1b (jagged canonical Notch ligand 1b): (decreased size) AB + MO9-jag1b ZDB-PUB-230601-32; (cell decreased size) AB + MO3-jag1b ZDB-PUB-230601-32; (decreased size) AB + MO3-jag1b ZDB-PUB-230601-32; 1 more
- ephb3b (eph receptor B3b): (increased size) ephb3b<nim27/nim27> ZDB-PUB-191121-3
- jag1a (jagged canonical Notch ligand 1a): (cell decreased size) AB + MO7-jag1a ZDB-PUB-230601-32; (decreased size) AB + MO7-jag1a ZDB-PUB-230601-32; (decreased size) AB + MO6-jag1a ZDB-PUB-230601-32; 1 more
- gjc4b (gap junction protein gamma 4b): (mislocalised radially) WT + MO1-gjc4b ZDB-PUB-091023-7
- ankrd6b (ankyrin repeat domain 6b): (left side of whole organism) WT + MO3-ankrd6b ZDB-PUB-110119-7; (mislocalised laterally) WT + MO3-ankrd6b ZDB-PUB-110119-7
- hhex (hematopoietically expressed homeobox): (duct absent) hhex<zju16/zju16> ZDB-PUB-181115-13; (absent) hhex<s721/s721> ZDB-PUB-191108-32
- wnt2bb (wingless-type MMTV integration site family, member 2Bb): (morphology) wnt2bb<s403/s403>; gz15Tg; jh1Tg ZDB-PUB-120209-10; (absent) wnt2bb<s404/s404>; gz2Tg; gz4Tg; s854Tg ZDB-PUB-110721-9; (decreased size) wnt2bb<s404/s404>; gz2Tg; gz4Tg; s854Tg ZDB-PUB-110721-9; 3 more
- ahcy (adenosylhomocysteinase): (decreased functionality) ahcy<p14nb> ZDB-PUB-110221-11
- dnmt1 (DNA methyltransferase 1): (decreased functionality) TL + MO5-dnmt1 + MO6-dnmt1 ZDB-PUB-110221-11
- gpc1a (glypican 1a): (decreased size) TL + MO1-gpc1a ZDB-PUB-130131-16; (lacks parts or has fewer parts of type cell) TL + MO1-gpc1a ZDB-PUB-130131-16
- slx4 (SLX4 structure-specific endonuclease subunit homolog (S. cerevisiae)): (hypoplastic) slx4<p317/p317> ZDB-PUB-150508-10
